# patterned macular dystrophy 1

Organism: Rattus norvegicus
Source: Alliance of Genome Resources disease annotations
Evidence codes: IEA electronic annotation

A patterned macular dystrophy characterized by bilateral accumulation of pigmented or yellowish material at the level of the retinal pigment epithelium in lesions that resemble the wings of a butterfly that has material basis in heterozygous mutation in the PRPH2 gene on chromosome 6p21.

Associated genes (1):
- Prph2 (peripherin 2): implicated via orthology, IEA based on PRPH2 (Hsa), Prph2 (Mmu)

Identifier: DOID:0060866
Synonyms: butterfly-shaped pigmentary maculary dystrophy 1; MDPT1
Parent terms: is a patterned macular dystrophy
